# cataract 40

Organism: Homo sapiens
Source: Rat Genome Database disease ontology annotations
Evidence codes: EXP inferred from experiment; IAGP association of genotype and phenotype

A cataract that has material basis in mutation in the NHS gene on chromosome Xp22.

Genes annotated directly (1):
- NHS (NHS actin remodeling regulator): EXP from CTD; IAGP from OMIM; IAGP from ClinVar PMID:25741868

Identifier: DOID:0110272
Synonyms: CATARACT 40 WITH OR WITHOUT MICROCORNEA; cataract 40, X-linked; Cataract, total congenital with posterior sutural opacities in Heterozygotes; CCT; congenital cataract with microcornea or slight microphthalmia; CTRCT40
Parent terms: is a X-linked monogenic disease; is a microphthalmia; is a cataract
